meninges sarcoma
Rattus norvegicus, Alliance of Genome Resources disease annotations

Identifier: DOID:7614
Synonyms: meningeal sarcoma; sarcoma of meninges
Parent terms: is a central nervous system sarcoma; is a meningioma
Evidence codes: IMP mutant phenotype

Associated genes (1):
- Tp53 (tumor protein p53): implicated, IMP PMID:27528400
